Formation of intermediate mesoderm
Homo sapiens, Harmonizome dataset Reactome Pathways 2024

Link: https://reactome.org/PathwayBrowser/#/R-HSA-9761174
Set type: pathway
Association: protein-pathway associations from curated pathways
Measurement: association by literature curation

Genes (8):
BMP4, FGF2, FOXC1, FOXC2, LHX1, OSR1, PAX2, PAX8
